cilium
Canis lupus familiaris, Gene Ontology annotations

A specialized eukaryotic organelle that consists of a filiform extrusion of the cell surface and of some cytoplasmic parts. Each cilium is largely bounded by an extrusion of the cytoplasmic (plasma) membrane, and contains a regular longitudinal array of microtubules, anchored to a basal body.

Identifier: GO:0005929
Synonyms: eukaryotic flagellum; microtubule-based flagellum
Parent terms: is a membrane-bounded organelle; is a plasma membrane bounded cell projection
Child terms with annotated genes: ciliary pocket (3); motile cilium (224); BBSome (8); ciliary rootlet (6); ciliary transition zone (67); ciliary basal body (167); ciliary membrane (56); ciliary plasm (176); ciliary transition fiber (7); ciliary tip (19); ciliary inversin compartment (2); ciliary base (34); non-motile cilium (132); centriolar subdistal appendage (6)
Aspect: cellular component
Further genes annotated only to more specific terms: 407
Evidence codes: IBA biological aspect of ancestor; IDA direct assay; IEA electronic annotation; ISS sequence or structural similarity

Genes annotated directly (20):
- ADCY5 (adenylate cyclase 5): located in, IEA; ISS
- ATP6V1D (ATPase H+ transporting V1 subunit D): colocalizes with, IEA
- CCDC66 (coiled-coil domain containing 66): is active in, IBA | located in, IEA; ISS
- DRC1 (dynein regulatory complex subunit 1): is active in, IEA
- DRD2 (dopamine receptor D2): is active in, IEA | located in, IEA
- DYNC2LI1 (dynein cytoplasmic 2 light intermediate chain 1): located in, IDA PMID:12802074; IEA
- ELMOD1 (ELMO domain containing 1): is active in, IBA
- ELMOD3 (ELMO domain containing 3): is active in, IBA; IEA
- IFT43 (intraflagellar transport 43): is active in, IBA | located in, IEA; ISS
- KIF17 (kinesin family member 17): is active in, IBA
- NPFFR1 (neuropeptide FF receptor 1): is active in, IEA | located in, IEA
- NPR2 (natriuretic peptide receptor 2): is active in, IEA
- NPY2R (neuropeptide Y receptor Y2): is active in, IEA | located in, IEA
- PKHD1 (PKHD1 ciliary IPT domain containing fibrocystin/polyductin): located in, IEA; ISS
- PTTG1 (PTTG1 regulator of sister chromatid separation, securin): is active in, IEA
- RAB10 (RAB10, member RAS oncogene family): located in, IDA PMID:20576682; IEA
- RAB8A (RAB8A, member RAS oncogene family): colocalizes with, ISS | located in, ISS; IEA
- RPGR (retinitis pigmentosa GTPase regulator): located in, IDA PMID:20631154; IEA
- SUFU (SUFU negative regulator of hedgehog signaling): located in, IEA | part of, IEA
- UMOD (uromodulin): located in, ISS

Genes annotated directly: located in, IEA (191):
HTR7 MOK GPR88 CFAP53 P2RY1 TTLL8 TTC21A CCDC181 TEKTL1 A0A8I3NKC2 NME7 EML5 DNAH11 CFAP77 TEKT5 ARL3 KIF3B GPR83 ADCY3 DYNLT2B DCDC2 TUBA4A SPEF2 WDR11 CBL
AHI1 NRCAM DRD5 RPGRIP1L DNAAF11 CAV1 KIF19 TTLL3 B9D1 ARL2BP PROM1 A0A8I3N044 TUBD1 DYNC2I2 USH1C NPHP3 CIMIP2B CEP104 SSTR3 CALCR TUBA1B ODF2L IFT81 TEKT1 CIMIP2A
IFT140 RAB34 IFT22 FFAR4 A0A8I3S7W7 IFT54 ENKD1 ACE2 CFAP157 CFAP144 DRD1 IFT56 PKD2 IFT20 ENKUR TTLL6 KIF7 MACIR FLCN PCARE ANKMY2 DNAH7 STOML3 PKD1L1 HYLS1
SPA17 PACRG DYNC2I1 PRLHR AURKA IFT172 NPHP1 TUBB1 LOC120285835 PDE1C TUBG1 TMEM218 DYNLL1 SRPX TSGA10IP CCSAP CETN2 CETN1 TTC8 MAP4 HYDIN CFAP20 CLXN CFAP221 TTC30A
DNAAF1 CFAP263 C1orf87 LDHC RAB11A ADCY6 TUBB3 CADPS2 UBXN10 GALR2 PDZD7 IFT88 TOGARAM1 A0A8I3NTK6 IFT52 TUB A0A8I3P4Q7 IFT80 KIAA1671 ANKS6 TBC1D30 DLEC1 EHD3 SNTN LOC119869086
LCA5 DZANK1 HOATZ CFAP36 ODAD3 KIF27 MKS1 TEKT4 PDCL GALR3 MYOC TMEM80 WDR90 CIBAR1 GLI2 MNS1 TUBB4A CIMIP1 AKAP4 FAM161A MLF1 TMEM216 TTC29 IQCB1 CIMIP2C
GPR19 ADCY10 INPP5E MICALL1 FHDC1 BBS5 TBC1D32 CFAP184 RPGRIP1 GLI3 DNAI1 KIF3A ATP2B2 TEKT3 RILPL1 EFCAB7 RILPL2 DNAI2 ADPRS EVC NOTCH2 SPAG8 EVC2 BBS1 TMEM237
SEPTIN7 RABL2B RRP7 KATNIP ARL13B KIF12 CEP41 OCRL NEDD9 EHD1 RP1 NAXE GUCA1B FAM161B ANXA1 PDGFRA

Genes annotated directly: is active in, IBA | located in, IEA (33):
ALPK1 ANKS3 CATSPERB CCDC40 CFAP47 CILK1 DRC3 IFT25 IFT27 IFT38 IFT57 IFT74 INTU INVS LZTFL1 MAK NEK8 NME5 PROM2 RP2 RSPH3 SMO TMEM138 TOGARAM2 TRPV3
TRPV4 TULP1 TULP2 TULP3 TXNDC15 UNC119B WDR19 WHRN
